Organism: Homo sapiens
Source: Enrichr library Reactome Pathways 2024
Set type: genes taking part in a curated pathway
Resource: https://reactome.org/download-data

Genes (9):
- PRKACA (protein kinase cAMP-activated catalytic subunit alpha)
- PRKAR2A (protein kinase cAMP-dependent type II regulatory subunit alpha)
- PPP3CB (protein phosphatase 3 catalytic subunit beta)
- PRKCA (protein kinase C alpha)
- ROBO3 (roundabout guidance receptor 3)
- AKAP5 (A-kinase anchoring protein 5)
- PRKACB (protein kinase cAMP-activated catalytic subunit beta)
- ROBO2 (roundabout guidance receptor 2)
- PRKACG (protein kinase cAMP-activated catalytic subunit gamma)

Gene set: ROBO Receptors Bind AKAP5
